abnormal protein n-linked glycosylation
Homo sapiens, Harmonizome dataset HPO Gene-Disease Associations

An anomaly of protein N-linked glycosylation, i.e., an abnormality of the protein glycosylation process in which a carbohydrate or carbohydrate derivative unit is added to a protein via a nitrogen atom in an amino acid residue in a protein. (Human Phenotype Ontology, HP_0012347)

Link: http://compbio.charite.de/hpoweb/showterm?id=HP:0012347
Set type: phenotype
Association: gene-phenotype associations by mapping disease genes to disease phenotypes
Measurement: association by data aggregation

Genes (20):
ALG1 ALG11 ALG13 ALG3 ALG6 ATP6V0A2 COG1 COG5 COG6 DDOST DOLK DPAGT1 DPM1 DPM3 MGAT2 MPI PGM1 PMM2 RFT1 SRD5A3
